Organism: Homo sapiens
Source: Harmonizome dataset GO Biological Process Annotations 2025
Set type: biological process
Association: gene-biological process associations from curated gene annotations
Measurement: association by literature curation

Genes (13):
TYR TH THAP4 ATAT1 SLC45A2 FAH PAH TTC36 HPD IL4I1 OCA2 IYD DCT

Gene list: tyrosine metabolic process
The chemical reactions and pathways involving tyrosine, an aromatic amino acid, 2-amino-3-(4-hydroxyphenyl)propanoic acid. (Gene Ontology, GO_0006570)
Link: http://amigo.geneontology.org/amigo/term/GO:0006570
